Gene list: GABA receptor complex
Species: Homo sapiens
Database: Enrichr library Jensen COMPARTMENTS
Set type: proteins located in a subcellular compartment
Resource: http://compartments.jensenlab.org/

Genes (17):
- GABRA1 (gamma-aminobutyric acid type A receptor subunit alpha1)
- GABRA2 (gamma-aminobutyric acid type A receptor subunit alpha2)
- GABRA3 (gamma-aminobutyric acid type A receptor subunit alpha3)
- GABRA4 (gamma-aminobutyric acid type A receptor subunit alpha4)
- GABRA5 (gamma-aminobutyric acid type A receptor subunit alpha5)
- GABRA6 (gamma-aminobutyric acid type A receptor subunit alpha6)
- GABRB1 (gamma-aminobutyric acid type A receptor subunit beta1)
- GABRB2 (gamma-aminobutyric acid type A receptor subunit beta2)
- GABRB3 (gamma-aminobutyric acid type A receptor subunit beta3)
- GABRD (gamma-aminobutyric acid type A receptor subunit delta)
- GABRE (gamma-aminobutyric acid type A receptor subunit epsilon)
- GABRG1 (gamma-aminobutyric acid type A receptor subunit gamma1)
- GABRG3 (gamma-aminobutyric acid type A receptor subunit gamma3)
- GABRQ (gamma-aminobutyric acid type A receptor subunit theta)
- GABRR1 (gamma-aminobutyric acid type A receptor subunit rho1)
- GABRR2 (gamma-aminobutyric acid type A receptor subunit rho2)
- GABRR3 (gamma-aminobutyric acid type A receptor subunit rho3)
